# nervous system development (GO:0007399)

Organism: Drosophila melanogaster
Source: FlyEnrichr library GO Biological Process 2018
Set type: genes annotated to a Gene Ontology biological process

Genes (140):
sca, Rfx, mys, shd, l(2)gl, spz5, shg, Npc1b, Apc2, aay, Su(z)12, inaE, FucTA, stai, baz, Ephrin, Tip60, arr, melt, htl, tgo, d4, Ptp4E, unc-119, vn,
Appl, thr, abd-A, ac, hry, Pex19, mnb, Acf, dgrn, sc, Adf1, pdm2, AGO1, Dr, Abl, eg, spz6, mirr, exex, glu, Sox102F, stg, Atf3, B-H2, SmD3,
pbl, foi, bun, CG15765, Sce, Tl, ct, wor, arm, gkt, pav, spin, ato, Pc, comm, hth, shn, insc, pnt, Dronc, Rbfox1, hop, Hem, cwo, gsb-n,
Nos, B-H1, siz, ptc, Pp1-87B, exd, E(z), sktl, chn, D, Rho1, glec, Tsp86D, neur, mmy, Gs2, Rac1, par-6, RpL30, XNP, Delta, E(spl)m8-HLH, sr, Myc, trio,
dib, Scm, S, vnd, Egfr, mid, Acsl, Lapsyn, Ptp52F, da, apt, CG12935, Rcc1, ap, hoip, Ptp10D, brk, Calr, Prosap, futsch, grh, fog, emc, spz3, ewg,
spz4, SoxN, ttk, N, kuz, Orai, mbf1, gro, ase, Chi, Hsc70-4, Gad1, barr, RabX1, raw
